GO term: response to stress
Species: Danio rerio
Database: Gene Ontology annotations
Description: Any process that results in a change in state or activity of a cell or an organism (in terms of movement, secretion, enzyme production, gene expression, etc.) as a result of a disturbance in organismal or cellular homeostasis, usually, but not necessarily, exogenous (e.g. temperature, humidity, ionizing radiation).
Identifier: GO:0006950
Parent terms: is a response to stimulus
Child terms with annotated genes: response to hypoxia (42); response to ischemia (2); defense response (304); response to osmotic stress (13); response to oxidative stress (64); response to sterol depletion (6); response to heat (13); response to cold (9); response to wounding (113); cellular response to stress (483); multicellular organismal response to stress (12); response to fluid shear stress (4); response to topologically incorrect protein (30); response to starvation (46); response to caloric restriction (1); stress response to metal ion (5)
Aspect: biological process
Further genes annotated only to more specific terms: 945
Evidence codes: IBA biological aspect of ancestor; IEA electronic annotation; IMP mutant phenotype

Genes annotated directly (2):
- crhr1 (corticotropin releasing hormone receptor 1): acts upstream of or within, IMP PMID:33503614
- gdpgp1 (GDP-D-glucose phosphorylase 1): involved in, IBA

Genes annotated directly: involved in, IEA (30):
hist1h2a5 mutyh tmeff1a ubxn6 si:ch211-113a14.25 ifnphi1 f3b si:ch73-368j24.13 si:ch1073-390k14.1 tmeff2a eif2ak1 hyou1 si:dkey-261m9.11 nfat5b hist1h2a10 nudt15 tmeff2b cul3a apoda.1 si:ch1073-153i20.5 h2ax wipi2 apoda.2 si:ch211-113a14.7 map1lc3cl
uhrf1 yars1 mlh1 hist1h2a4 f7i
